c-fos
Homo sapiens, Harmonizome dataset Phosphosite Textmining Biological Term Annotations

Set type: biological term
Association: protein-biological term associations by occurrence of biological term in abstracts of publications describing phosphosite on protein
Measurement: association by text-mining

Genes (73):
AKT1, ARHGAP35, ATF1, CAMK2A, CDK1, CEBPB, CREB1, CSF1R, CSF2RB, CTNNB1, CYSLTR1, DDIT3, ELK1, ELK4, EPOR, ETS2, FOS, FOSB, FOSL1, GAB2, GRIA1, GRIN1, GSK3B, GTF2I, H1-1,
H3-3A, H3-3B, H3C1, HMGN1, JDP2, JUN, JUNB, JUND, KAT7, LAMTOR5, LEPR, MAP2K1, MAPK1, MAPK14, MAPK3, MAPK8, MAPK9, MAX, MPL, MYB, NFKBIA, NR3C1, NTRK1, NTRK2, NTRK3,
ORC2, PJA2, POLR2A, PPP1R1B, PRKAR2B, PRKCB, PRL, PTK2, PTPN18, PTPN7, RB1, RELA, RET, RPS6KA1, RPS6KA3, RPS6KA5, SHC1, SRC, SRF, STAT3, STAT5A, SUPT5H, TEC
